SARS2
Homo sapiens, Harmonizome dataset Pathway Commons Protein-Protein Interactions

seryl-tRNA synthetase 2, mitochondrial. This gene encodes the mitochondrial seryl-tRNA synthethase precursor, a member of the class II tRNA synthetase family. The mature enzyme catalyzes the ligation of Serine to tRNA(Ser) and participates in the biosynthesis of selenocysteinyl-tRNA(sec) in mitochondria. The enzyme contains an N-terminal tRNA binding domain and a core catalytic domain. It functions in a homodimeric form, which is stabilized by tRNA binding. This gene is regulated by a bidirectional promoter that also controls the expression of mitochondrial ribosomal protein S12. Both genes are within the critical interval for the autosomal dominant deafness locus DFNA4 and might be linked to this disease. Multiple transcript variants encoding different isoforms have been identified for this gene. [provided by RefSeq, Mar 2009] (NCBI Entrez Gene Database, 54938)

Link: http://www.ncbi.nlm.nih.gov/gene/54938
Set type: interacting protein
Association: protein-protein associations from low-throughput or high-throughput protein-protein interaction data
Measurement: association by data aggregation

Genes (358):
AARS2, AASS, ABCB7, ABHD10, ACAD9, ACADVL, ACOT9, AFG3L2, AGK, AIFM1, ALB, ALDH18A1, ALDH1B1, ALDH1L2, ALDH2, ALDH6A1, ANXA1, AP2M1, ASPH, ATAD3A, ATAD3B, ATP5F1A, ATP5F1B, ATP5F1C, ATP5MG,
ATP5PB, ATP5PD, BLM, BLOC1S5, C1QBP, CALU, CAPZB, CARS2, CASP3, CAVIN3, CDC37, CDC45, CDH2, CEP78, CETN2, CHCHD1, CHEK1, CLPB, CLPX, COQ8A, COX11, COX4I1, CPT2, CRNN, CSNK2A2,
CTNND1, CTSB, CUL3, DAP3, DBT, DCXR, DDX28, DDX5, DHX30, DIP2B, DLD, DMWD, DNAJA3, ECH1, ECI1, EEF1A1, EMILIN3, ENPP1, EPDR1, EPPK1, ERAL1, ERLIN2, ETF1, ETFA, F7,
FARS2, FASTKD1, FASTKD2, FLAD1, FLNA, FTSJ1, GADD45GIP1, GALK1, GLDC, GLG1, GLUD1, GLUD2, GPC4, GRPEL1, GRSF1, GTF3C1, GTF3C3, GTPBP10, HACD3, HADHA, HADHB, HARS2, HBB, HDHD5, HERC2,
HK1, HLA-H, HNF4A, HNRNPDL, HSD17B10, HSP90AB1, HSPA1B, HSPA9, HSPB1, HSPD1, IDH3A, IGF2BP2, ILF2, ILF3, IMMT, INA, ISCA1, KARS1, KDM1A, KEAP1, KHDRBS1, KIFC1, KRR1, KRT4, KRT73,
LAGE3, LETM1, LLGL1, LONP1, LRPPRC, MALSU1, MARK2, MATR3, MCAT, MCCC2, MCU, ME2, METTL17, MICU1, MICU2, MMAB, MMUT, MOV10, MPDZ, MRM1, MRM3, MRPL1, MRPL10, MRPL11, MRPL12,
MRPL13, MRPL14, MRPL15, MRPL16, MRPL17, MRPL18, MRPL19, MRPL2, MRPL20, MRPL21, MRPL22, MRPL23, MRPL24, MRPL27, MRPL28, MRPL3, MRPL32, MRPL37, MRPL38, MRPL39, MRPL4, MRPL40, MRPL41, MRPL43, MRPL44,
MRPL46, MRPL47, MRPL48, MRPL49, MRPL50, MRPL51, MRPL53, MRPL54, MRPL55, MRPL58, MRPL9, MRPS10, MRPS11, MRPS14, MRPS15, MRPS16, MRPS17, MRPS18A, MRPS18B, MRPS2, MRPS21, MRPS22, MRPS23, MRPS24, MRPS25,
MRPS26, MRPS27, MRPS28, MRPS30, MRPS31, MRPS34, MRPS35, MRPS5, MRPS6, MRPS7, MRPS9, MRRF, MTG1, MTHFD1, MTIF2, MTPAP, MTRES1, NBR1, NDUFA13, NDUFA5, NDUFA9, NDUFAF3, NDUFS1, NDUFS2, NDUFS3,
NDUFS8, NDUFV1, NEFM, NENF, NEURL4, NGRN, NIPSNAP1, NIPSNAP2, NME4, NOA1, NPEPPS, NRDC, NRF1, NSUN4, NT5C2, NT5DC2, NUP155, OAT, OBSL1, OSBPL8, OXA1L, P4HA2, PALS1, PARD3, PARS2,
PCCB, PDIA5, PDK3, PFKP, PGAM5, PHB1, PHB2, PHLPP1, PKP2, PLEC, PLK1, PMPCA, PMPCB, PNPT1, POLDIP2, POLR2G, POLRMT, PPT2, PRDX4, PRDX5, PRKCI, PRORP, PSMC1, PSMD2, PSMD5,
PTCD1, PTCD3, PUF60, PUS1, PUSL1, PYCR2, RAD21, RAD54L2, RANBP9, RARS2, RBFA, RCC1L, RPUSD3, RPUSD4, RTCB, S100A8, SAV1, SCRIB, SDF2, SDHA, SFXN1, SHMT2, SLC25A1, SLC25A10, SLC25A11,
SLC25A12, SLC25A13, SLC25A18, SLC25A3, SLC25A4, SLC25A5, SLC25A6, SLIRP, SMARCAL1, SPTAN1, SQSTM1, SRM, SSBP1, STK3, STK4, STOML2, SUCLA2, SUCLG2, SUPV3L1, TARS2, TBL2, TCEAL2, TCOF1, TEFM, TFAM,
TFB1M, THNSL1, TIMM21, TMEM160, TMLHE, TMX1, TOP1, TOP3A, TP53, TRMT10C, TRMT2A, TRMT61B, TRUB2, TSNAX, TUFM, TWNK, UBC, UQCRC1, UQCRC2, UQCRFS1, USP12, USP44, USP46, VARS1, VARS2,
VDAC1, VDAC3, VIM, WDR48, YARS2, YME1L1, YTHDC2, YWHAH
